# Hereditary spastic paraplegia

Organism: Homo sapiens
Source: Enrichr library Jensen DISEASES
Set type: genes associated with a disease
Resource: http://diseases.jensenlab.org/

Genes (49):
ALDH18A1, AMPD2, AP4B1, AP4E1, AP4M1, AP4S1, AP5Z1, ARL6IP1, ATL1, B4GALNT1, C19orf12, CPT1C, CYP2U1, CYP7B1, DDHD1, DDHD2, ENTPD1, ERLIN2, FA2H, GBA2, GJC2, HACE1, HSPD1, IBA57, KIF1A,
KIF5A, KLC2, L1CAM, MAG, MTRFR, NIPA1, NT5C2, PLP1, PNPLA6, REEP1, REEP2, RTN2, SLC33A1, SPART, SPAST, SPG11, SPG21, SPG7, TECPR2, TFG, VPS37A, WASHC5, ZFYVE26, ZFYVE27
